Organism: Mus musculus
Source: miEAA, GO Annotations indirect mature

microRNAs (7):
mmu-miR-692, mmu-miR-27a-3p, mmu-miR-146a-5p, mmu-miR-138-5p, mmu-miR-24-3p, mmu-miR-27b-3p, mmu-miR-124-3p

microRNA set: negative regulation of telomerase activity (GO:0051974)
